Organism: Gallus gallus
Source: miEAA, KEGG mature

microRNAs (1):
gga-miR-34b-5p

microRNA set: RIG-I-like receptor signaling pathway
